# chondrocyte development

Organism: Danio rerio
Source: FishEnrichr library Phenotype GeneRIF Predicted zscore
Set type: genes predicted for the term from their co-expression with genes already linked to it

Genes (79):
- bmp2b (bone morphogenetic protein 2b)
- lamb1a (laminin subunit beta 1a)
- fzd2 (frizzled class receptor 2)
- boc (BOC cell adhesion associated, oncogene regulated)
- ackr3b (atypical chemokine receptor 3b)
- id1 (inhibitor of DNA binding 1, HLH protein)
- dusp6 (dual specificity phosphatase 6)
- nog1 (noggin 1)
- arf1 (ARF GTPase 1)
- bms1 (BMS1 ribosome biogenesis factor)
- pard6gb (par-6 family cell polarity regulator gamma b)
- krt8 (keratin 8)
- dld (deltaD)
- ctnna1 (catenin alpha 1)
- cdon (cell adhesion associated, oncogene regulated)
- igf2bp1 (insulin like growth factor 2 mRNA binding protein 1)
- dvl2 (dishevelled segment polarity protein 2)
- sfrp1a (secreted frizzled-related protein 1a)
- net1 (neuroepithelial cell transforming 1)
- pes1 (pescadillo ribosomal biogenesis factor 1)
- ism1 (isthmin 1)
- tp63 (tumor protein p63)
- gsc (goosecoid)
- ybx1 (Y box binding protein 1)
- lama1 (laminin subunit alpha 1)
- vangl2 (VANGL planar cell polarity protein 2)
- jupa (junction plakoglobin a)
- cemip2 (cell migration inducing hyaluronidase 2)
- gli2b (GLI family zinc finger 2b)
- znf503 (zinc finger protein 503)
- cers2b (ceramide synthase 2b)
- efnb2b (ephrin B2b)
- gli2a (GLI family zinc finger 2a)
- foxa3 (forkhead box A3)
- sulf1 (sulfatase 1)
- dlx3b (distal-less homeobox 3b)
- amotl2a (angiomotin like 2a)
- cxcl12b (C-X-C motif chemokine ligand 12b)
- nrarpa (NOTCH regulated ankyrin repeat protein a)
- snai1a (snail family zinc finger 1a)
- lft1 (lefty1)
- notch3 (notch receptor 3)
- wnt5b (wingless-type MMTV integration site family, member 5b)
- tbxta (T-box transcription factor Ta)
- ajuba (ajuba LIM protein)
- alcamb (activated leukocyte cell adhesion molecule b)
- gpc4 (glypican 4)
- fbl (fibrillarin rRNA 2'-O-methyltransferase)
- fzd7a (frizzled class receptor 7a)
- nucleolin (nucleolin multifunctional protein)
- panx1a (pannexin 1a)
- fgfr1a (fibroblast growth factor receptor 1a)
- col18a1a (collagen type XVIII alpha 1 chain a)
- smo (smoothened, frizzled class receptor)
- gspt1l (G1 to S phase transition 1, like)
- vclb (vinculin b)
- akap12b (A-kinase anchoring protein 12b)
- ptch2 (patched 2)
- fzd7b (frizzled class receptor 7b)
- fgf3 (fibroblast growth factor 3)
- creb3l2 (cAMP responsive element binding protein 3 like 2)
- elavl1a (ELAV like RNA binding protein 1a)
- sec31a (SEC31 homolog A, COPII coat complex component)
- wls (Wnt ligand secretion mediator)
- sae1 (SUMO1 activating enzyme subunit 1)
- hes3 (hes family bHLH transcription factor 3)
- lfng (LFNG O-fucosylpeptide 3-beta-N-acetylglucosaminyltransferase)
- ror2 (receptor tyrosine kinase-like orphan receptor 2)
- smarca4a (SWI/SNF related BAF chromatin remodeling complex subunit ATPase 4a)
- rbmx (RNA binding motif protein X-linked)
- ephb4b (eph receptor B4b)
- cyp26a1 (cytochrome P450 family 26 subfamily A member 1)
- myf5 (myogenic factor 5)
- yap1 (Yes1 associated transcriptional regulator)
- frem1b (Fras1 related extracellular matrix 1b)
- gata6 (GATA binding protein 6)
- plod1a (procollagen-lysine, 2-oxoglutarate 5-dioxygenase 1a)
- cdx4 (caudal type homeobox 4)
- serpinh1b (serpin peptidase inhibitor, clade H (heat shock protein 47), member 1b)
